p38MAPK events
Rattus norvegicus, Reactome, Enrichment Map gene sets

Identifier: 10184695
Note: members projected from human orthologs

Genes (8):
- Hras (HRas proto-oncogene, GTPase)
- Kras (KRAS proto-oncogene, GTPase)
- Mapk11 (mitogen-activated protein kinase 11)
- Mapk14 (mitogen activated protein kinase 14)
- Mapkapk2 (MAPK activated protein kinase 2)
- Mapkapk3 (MAPK activated protein kinase 3)
- Nras (NRAS proto-oncogene, GTPase)
- Ralgds (ral guanine nucleotide dissociation stimulator)
